Organism: Schizosaccharomyces pombe
Source: Gene Ontology annotations
Aspect: molecular function
Evidence codes: IDA direct assay

Genes annotated directly (1):
- zfs1 (zinc finger protein): enables, IDA PMID:30601114

GO term: pumilio-response element binding
Binding to a region of RNA containing a Pumilio-response element element. The consensus sequence for the element is UGUAAAUA.
Identifier: GO:0062104
Synonyms: PRE binding
Parent terms: is a RNA binding
